Regulatory T(Treg) cell, Bone marrow
Mus musculus, CellMarker 2.0

Cell Ontology: CL:0000815
Papers: Single-cell lineage mapping of a diverse virus-specific naive CD35 T cell repertoire. The Journal of experimental medicine 2020 (PMID 33201171)
Tissue: Bone marrow
Condition: normal

Marker genes (6):
- Il10 (interleukin 10): experiment (PMID 33201171)
- Gzmb (granzyme B): experiment (PMID 33201171)
- Il2ra (interleukin 2 receptor, alpha chain): experiment (PMID 33201171)
- Cd81 (CD81 antigen): experiment (PMID 33201171)
- Foxp3 (forkhead box P3): experiment (PMID 33201171)
- Cd74 (CD74 antigen (invariant polypeptide of major histocompatibility complex, class II antigen-associated)): experiment (PMID 33201171)
